microRNA set: GO0005007 fibroblast growth factor activated receptor activity
Species: Rattus norvegicus
Database: miEAA, miRWalk GO mature

microRNAs (2):
- rno-miR-494-3p
- rno-miR-214-3p
